# GOBP_ALPHA_BETA_T_CELL_ACTIVATION

Organism: Homo sapiens
Source: MSigDB 2026.2.Hs, GO biological process

alpha-beta T cell activation

Members (180):
RC3H1, ICOS, STAT3, NKAP, PSMB2, RSAD2, IL6ST, LCK, CD3D, ASCL2, TARM1, IL12RB2, EOMES, IRF1, HLA-E, SHH, CD44, PNP, ELF4, GLI3, RORC, IRF4, CD3G, ATF2, CBFB,
IL21, JAK3, LGALS1, SEMA4A, PSMB8, CLEC2B, ITK, TBX21, LGALS9, CD80, AP3B1, RARA, CEBPB, LILRB4, MALT1, TNFSF8, MTOR, CCR2, IHH, SPN, LGALS9C, PSMA6, PSMA1, NKG7, PSMA7,
CCL19, CD300A, PSMB3, TWSG1, CD274, MEN1, PRDM1, ZBTB16, CD86, MIR21, PSMA2, PSMB9, RORA, CLEC4A, NCR3, SLAMF6, GATA3, HMGB1, FOXP1, HLA-A, PSMB10, MAPK8IP1, CD69, LOXL3, CD55,
HFE, BATF, PTGER4, PSMA4, CD160, FOXP3, PRKCQ, ARG2, SH3RF1, HLA-DRB3, IL18R1, LGALS3, HLA-DRB1, PSMA5, SLC4A2, PRKCZ, CTSL, RUNX1, NLRP3, NFKBID, CD81, LY9, CLEC2D, ANXA1, BAG6,
LGALS9B, IL2, VSIR, IL12A, ATP7A, TBK1, AGER, CD247, IL27, INS, CLEC2A, TOX, RUNX3, IL12B, DAPL1, SMAD7, PSMB11, PSMA3, PIK3R1, IL18RAP, SOCS1, BRD2, KLRF1, JUNB, JAK1,
XCL1, HSPH1, NCR3LG1, KCNK18, IL6R, RASAL3, ZFPM1, TMEM98, IL23A, IL12RB1, TNFSF18, PTCRA, PDP2, EBI3, STAT4, CD3E, ENTPD7, CRACR2A, LEF1, KMT2A, IL6, TGFBR2, CDH26, TRAC, ICOSLG,
NCKAP1L, IL10, GPR65, KLHL25, RC3H2, BRD4, TRBC2, MYB, TNFSF4, ZNF683, ZBTB7B, RHOA, ZC3H12A, STAT5A, PSMB1, SOCS3, STOML2, IL23R, LILRB1, TRBC1, HLA-DRA, SOCS5, TNFRSF14, EP300, PSMB4,
NFKBIZ, GPR183, OPA1, CRTAM, IL18

Exact source: GO:0046631
